microRNA set: AGUGCUA
Species: Rattus norvegicus
Database: miEAA, miRBase Seed family mature

microRNAs (1):
rno-miR-295-3p
